Organism: Rattus norvegicus
Source: Rat Genome Database disease ontology annotations
Evidence codes: ISO sequence orthology

Genes annotated directly (1):
- Hbb-b1: ISO PMID:2239966

Disease: hemoglobin C disease
A disease characterized by compensated hemolysis with a normal hemoglobin level or a mild to moderate anemia. There may be intermittent abdominal discomfort, splenomegaly, and slight jaundice.
Identifier: DOID:2859
Synonyms: Hb-C disease; hemoglobin C; hemoglobin C diseases
Parent terms: is a hemoglobinopathy
